Organism: Gallus gallus
Source: Gene Ontology annotations
Aspect: biological process
Evidence codes: IBA biological aspect of ancestor; IEA electronic annotation

Genes annotated directly (5):
- LOC423719 (proactivator polypeptide-like): involved in, IBA
- TM6SF2 (transmembrane 6 superfamily member 2): involved in, IBA; IEA
- PSAP (prosaposin): involved in, IBA; IEA
- LOC425940 (pulmonary surfactant-associated protein B-like): involved in, IBA
- LACTB (lactamase beta): involved in, IBA; IEA

Genes annotated directly: involved in, IEA (9):
C1QTNF2 CERS2 HELZ2 HNF4A MTOR NCOA2 NR1D1 NR1D2 PRKAA2

Further genes annotated to more specific terms (132):
CHP1, PDPR, PDK4, SRSF1, ANGPTL4, ANGPTL3, ADIPOR1, ACACB, GNAI1, ABHD4, ENDOU, ASAH1, ASXL3, CD74, CYP7A1, MLXIPL, SREBF2, ALK, APOA1, C7orf50, PRKAG2, LOC101748650, MID1IP1, SIRT1, ABCA3,
STUB1, APPL2, EIF6, ENPP7, PITPNM2, LPGAT1, BMP6, DAGLB, APOA5, BRCA1, APOC3, ORMDL1, PITPNM1, LOC112532644, PRMT3, FGFR4, MTMR2, MBTPS2, ORMDL3, SLC45A3, BMP5, PDK3, RFWD2, ADRA2A, ABCD2,
KAT2B, DCAF5, H6PD, PLCH2, SIRT2, ELOVL5, PPARG, DGKQ, SCARB1, SORL1, MAPK3, BMP2, INFG, AQP8, LPCAT3, CCDC3, MC2R, SIRT4, UBR4, NR1H3, ERLIN1, ABCG4, STAR, WDTC1, RARRES2,
ABCA2, WNT4, DGKH, LOC101750560, GNB3, NCOR1, ARV1, SREBF1, NFKB1, FANCD2OS, SAMD8, GPRC6A, GIP, DISP3, GPER1, MLYCD, FGF1, APOA4, ERLIN2, ACSL3, REST, CH25H, EPHX2, PPARA, PAK4,
PIBF1, GLTP, SOX9, THRSP, LOC107051846, ABCB11, DKK3, CIDEC, LONP2, PLIN1, ORMDL2, PDE3B, A0A8V0X8L8, SCT, PDK1, FAM120C, SCAP, PNPLA3, A0A8V0YJ50, FGF19, TWIST1, FSHB, SPATA18, PHB2, SIK1,
PCK1, CIDEA, TYSND1, INSIG1, PROX1, PAQR3, ABCG1

GO term: regulation of lipid metabolic process
Any process that modulates the frequency, rate or extent of the chemical reactions and pathways involving lipids.
Identifier: GO:0019216
Synonyms: regulation of lipid metabolism
Parent terms: is a regulation of primary metabolic process
Regulates: regulates lipid metabolic process
Child terms with annotated genes: regulation of fatty acid metabolic process (42); regulation of steroid metabolic process (45); regulation of isoprenoid metabolic process (1); negative regulation of lipid metabolic process (43); positive regulation of lipid metabolic process (56); regulation of lipid biosynthetic process (88); regulation of lipid catabolic process (30); regulation of triglyceride metabolic process (16); regulation of phospholipid metabolic process (14)
